# GO0030863 cortical cytoskeleton

Organism: Mus musculus
Source: miEAA, miRWalk GO mature

microRNAs (15):
- mmu-let-7b-5p
- mmu-miR-124-3p
- mmu-miR-136-5p
- mmu-miR-146a-5p
- mmu-miR-155-5p
- mmu-miR-15a-5p
- mmu-miR-181a-5p
- mmu-miR-190a-5p
- mmu-miR-19b-3p
- mmu-miR-24-3p
- mmu-miR-26a-5p
- mmu-miR-30e-5p
- mmu-miR-34a-5p
- mmu-miR-758-3p
- mmu-miR-9-5p
